GO term: inositol-4,5,6-triphosphate 5-phosphatase activity
Species: Candida albicans SC5314
Database: Gene Ontology annotations
Description: Catalysis of the reaction: 1D-myo-inositol 4,5,6-trisphosphate + H2O = 1D-myo-inositol 4,6-bisphosphate + phosphate.
Identifier: GO:1990648
Parent terms: is a inositol trisphosphate phosphatase activity
Aspect: molecular function
Evidence codes: IEA electronic annotation

Genes annotated directly (1):
- INP52: enables, IEA
